Aspergillosis, Allergic Bronchopulmonary
Homo sapiens, DisGeNET, all sources

UMLS: C0004031
Class: Disease or Syndrome

Score below 0.1, mostly text-mined (31):
CFTR, IL5, HLA-DRB1, MBL2, RBM45, SFTPA2, SFTPA1, AGA, ALOX15, CAT, FLVCR2, FLNC, HLA-DQB1, IFNG, IL4, CXCL8, IL10, IL15, MMP9, PPBP, SOD2, TNF, SLC9A6, POSTN, QPCT,
MBL3P, FOXP3, TLR9, CARD9, NLRP3, COPD
